Ispn, Striatal
Mus musculus, singleCellBase

Papers: Cell Type-Specific Transcriptomics Reveals that Mutant Huntingtin Leads to Mitochondrial RNA Release and Neuronal Innate Immune Activation
Tissue: Striatal

Markers, PMID 32681824 (1):
- Drd2 (dopamine receptor D2)
